# HS571T

Organism: Homo sapiens
Source: Harmonizome dataset CCLE Cell Line Gene CNV Profiles
Set type: cell line
Association: gene-cell line associations by copy number variation of gene across cell lines
Measurement: copy number variation by microarray

High copy number (110):
- DST (dystonin)
- SH2B1 (SH2B adaptor protein 1)
- ATP2A1 (ATPase sarcoplasmic/endoplasmic reticulum Ca2+ transporting 1)
- LOC100289092
- TIAM2 (TIAM Rac1 associated GEF 2)
- ERBB3 (erb-b2 receptor tyrosine kinase 3)
- HLA-A (major histocompatibility complex, class I, A)
- RAB2B (RAB2B, member RAS oncogene family)
- RPGRIP1 (RPGR interacting protein 1)
- SNORD8 (small nucleolar RNA, C/D box 8)
- TOX4 (TOX high mobility group box family member 4)
- SNORD9 (small nucleolar RNA, C/D box 9)
- SUPT16H (SPT16 homolog, facilitates chromatin remodeling subunit)
- CHD8 (chromodomain helicase DNA binding protein 8)
- LINC00641 (long independently transcribed non-coding RNA 641)
- OR5AU1 (olfactory receptor family 5 subfamily AU member 1)
- COMMD10 (COMM domain containing 10)
- TMEM253 (transmembrane protein 253)
- ZNF219 (zinc finger protein 219)
- HNRNPC (heterogeneous nuclear ribonucleoprotein C)
- ARHGEF40 (Rho guanine nucleotide exchange factor 40)
- RNASE7 (ribonuclease A family member 7)
- RNASE8 (ribonuclease A family member 8)
- SLC39A2 (solute carrier family 39 member 2)
- METTL17 (methyltransferase like 17)
- NDRG2 (NDRG family member 2)
- TPPP2 (tubulin polymerization promoting protein family member 2)
- RNASE13 (ribonuclease A family member 13 (inactive))
- RNASE2 (ribonuclease A family member 2)
- RNASE1 (ribonuclease A family member 1, pancreatic)
- RNASE6 (ribonuclease A family member 6)
- EDDM3B (epididymal protein 3B)
- OR6S1 (olfactory receptor family 6 subfamily S member 1)
- EDDM3A (epididymal protein 3A)
- ANG (angiogenin)
- RNASE9 (ribonuclease A family member 9 (inactive))
- RNASE12 (ribonuclease A family member 12 (inactive))
- RNASE11 (ribonuclease A family member 11 (inactive))
- PNP (purine nucleoside phosphorylase)
- RNASE10 (ribonuclease A family member 10 (inactive))
- RPPH1 (ribonuclease P RNA component H1)
- PARP2 (poly(ADP-ribose) polymerase 2)
- SNORD126 (small nucleolar RNA, C/D box 126)
- CCNB1IP1 (cyclin B1 interacting protein 1)
- TTC5 (tetratricopeptide repeat domain 5)
- OR11H4 (olfactory receptor family 11 subfamily H member 4)
- OR11G2 (olfactory receptor family 11 subfamily G member 2)
- OR11H6 (olfactory receptor family 11 subfamily H member 6)
- OSGEP (O-sialoglycoprotein endopeptidase)
- PIP4P1 (phosphatidylinositol-4,5-bisphosphate 4-phosphatase 1)
- KLHL33 (kelch like family member 33)
- APEX1 (apurinic/apyrimidinic endodeoxyribonuclease 1)
- TEP1 (telomerase associated protein 1)
- FAM226B (family with sequence similarity 226 member B)
- FAM226A (family with sequence similarity 226 member A)
- RNASE4 (ribonuclease A family member 4)
- TRIM64 (tripartite motif containing 64)
- OR10G3 (olfactory receptor family 10 subfamily G member 3)
- SALL2 (spalt like transcription factor 2)
- OR10G2 (olfactory receptor family 10 subfamily G member 2)
- WWOX (WW domain containing oxidoreductase)
- RNASE3 (ribonuclease A family member 3)
- RNASE2CP (ribonuclease A family member 2C, pseudogene)
- METTL3 (methyltransferase 3, N6-adenosine-methyltransferase complex catalytic subunit)
- OR4E2 (olfactory receptor family 4 subfamily E member 2)
- CADPS (calcium dependent secretion activator)
- MORC4 (MORC family CW-type zinc finger 4)
- TENM1 (teneurin transmembrane protein 1)
- HLA-H (major histocompatibility complex, class I, H (pseudogene))
- MIR548AI (microRNA 548ai)
- FAM74A1 (family with sequence similarity 74 member A1)
- OR4K17 (olfactory receptor family 4 subfamily K member 17)
- OR4N5 (olfactory receptor family 4 subfamily N member 5)
- SPATA31A1 (SPATA31 subfamily A member 1)
- SPANXA2-OT1 (SPANXA2 overlapping transcript 1)
- ENTPD5 (ectonucleoside triphosphate diphosphohydrolase 5)
- ZNF410 (zinc finger protein 410)
- FAM161B (FAM161 centrosomal protein B)
- TIMM23 (translocase of inner mitochondrial membrane 23)
- SIGLEC14 (sialic acid binding Ig like lectin 14)
- PTGR2 (prostaglandin reductase 2)
- MIR4505 (microRNA 4505)
- ALDH6A1 (aldehyde dehydrogenase 6 family member A1)
- BBOF1 (basal body orientation factor 1)
- ISCA2 (iron-sulfur cluster assembly 2)
- NPC2 (NPC intracellular cholesterol transporter 2)
- MIR4709 (microRNA 4709)
- SYNDIG1L (synapse differentiation inducing 1 like)
- ABCD4 (ATP binding cassette subfamily D member 4)
- VRTN (vertebrae development associated)
- VSX2 (visual system homeobox 2)
- PROX2 (prospero homeobox 2)
- RPS6KL1 (ribosomal protein S6 kinase like 1)
- DLST (dihydrolipoamide S-succinyltransferase)
- PNMA1 (PNMA family member 1)
- FCF1 (FCF1 rRNA-processing protein)
- AREL1 (apoptosis resistant E3 ubiquitin protein ligase 1)
- ACOT6 (acyl-CoA thioesterase 6)
- YLPM1 (YLP motif containing 1)
- MSMB (microseminoprotein beta)
- NCOA4 (nuclear receptor coactivator 4)
- SNORA79 (small nucleolar RNA, H/ACA box 79)
- LTBP2 (latent transforming growth factor beta binding protein 2)
- LPA (lipoprotein(a))
- SEL1L (SEL1L adaptor subunit of SYVN1 ubiquitin ligase)
- PGF (placental growth factor)
- MLH3 (mutL homolog 3)
- ZC2HC1C (zinc finger C2HC-type containing 1C)
- EIF2B2 (eukaryotic translation initiation factor 2B subunit beta)
- LINC02914 (long independently transcribed non-coding RNA 2914)

Low copy number (169):
SLC2A1-DT, CTBS, ADAD1, CR1, CCDC127, SDHA, EMCN, TEX2, NUTM2A-AS1, ZBTB46, CCDC186, BRIP1, MUSK, NXN, NRN1, CELA2A, WDR88, HULC, SCARNA27, SLC35B3, EEF1E1, EEF1E1-BLOC1S5, BLOC1S5, PIP5K1P1, SSR1,
SNRNP48, DSP, RNF182, RANBP9, NOL7, LOC100130357, SIRT5, TBC1D7, ERVFRD-1, SMIM13, TPMT, NHLRC1, FAM217A, FAM50B, PPP1R3G, SORCS1, MIR3691, TPTE2P3, CD83, PRP4K, SLC36A3, NBPF1, MCUR1, BMP6, RIOK1,
TXNDC5, RREB1, CAGE1, MIR4529, ADH1C, RAB20, ECI2, ELOVL2, TMEM14B, MAK, TMEM170B, KDM1B, RBM24, RNF144B, MIR548A1, KIF13A, DEK, TFAP2A, TFAP2A-AS1, LINC00518, MIR5689, PAK1IP1, TMEM14C, RPP40, EDN1,
TUBB2B, LINC01011, LOC100507194, TUBB2A, BPHL, NQO2, HTATSF1P2, RIPK1, DISC1, TSNAX-DISC1, PRL, NBAT1, SOX4, ID4, LY86, NUP153, TEX56P, GFOD1, MIR4639, MYLIP, FAM8A1, HIVEP1, MIR4645, SERPINB9, SERPINB9P1,
SERPINB6, SERPINB1, GMPR, CDYL, GOLGA6L9, RPS17, CD24, WRNIP1, LINC01600, LOC100506207, HNRNPCL2, ADTRP, GCM2, DTNBP1, ELOVL2-AS1, FOXC1, F13A1, LY86-AS1, CAP2, C6orf52, PXDC1, LYRM4, HUS1B, FOXQ1, FOXF2,
TCF4, SYCP2L, GCNT2, BCL2, POLR2J3, PHACTR1, GMDS-DT, DNAJC24, UPK3BL1, POLR2J2, ELMO1, NEDD9, ADAMTSL3, RASA4, SPDYE2, SPDYE2B, EXOC2, E2F3, ATXN2, CNTNAP3B, SLC2A9, MBOAT1, SLC22A23, PSMG4, MYLK4,
NBPF6, BLOC1S5-TXNDC5, JARID2, IRF4, OR52N1, LOC285768, OR52N5, ATXN1, SPATA31A6, MSI2, FBXL7, GSG1L, CDKAL1, MAP7D2, MIR23C, RPS6KA3, EIF1AX, SCARNA9L, PDHA1
